PURA (purine rich element binding protein A)
Homo sapiens, ChEA3 tissue library, lung

Content: genes co-expressed with the factor in samples of this tissue

Co-expressed genes (300):
LPP, ASH1L, ELK4, BLTP1, UTRN, ARHGEF12, KMT2C, VPS13D, AKAP9, SYNE1, VPS13C, MACF1, DMXL1, CHD9, NBEAL1, ZDHHC21, MYCBP2, SMG1P1, WDFY3, UBN2, TMEM14EP, PARP14, BRWD1, BAZ2B, NKTR,
HERC1, CEP350, AFF1, PPP1R12B, SPG11, RALGAPA2, LRBA, ITPR2, DOP1A, ZC3H11A, PATJ, CDC42BPA, BPTF, ZBED6, GOLGB1, MAST4, HMCN1, CHD2, DGKH, ZNF91, SETX, ABCA6, USP34, CLOCK, OCLN,
RC3H1, AKAP11, HOOK3, SMG1, PHC3, MON2, AFF4, HELZ, PFN1P2, LNPEP, RP11-1023L17.1, ATG2B, ZBTB20, TRIP11, NR2C2, MRTFB, ZBTB37, USP53, NBPF19, DDX3P1, MAGI3, KANSL1L, AP000769.1, BMP2K, AC069063.1,
CYP4Z2P, NR3C2, BRAF, ADGRV1, AC024067.1, TTBK2, CPLANE1, HIPK3, BMPR2, UBR3, SETD2, N4BP2L2, NCOA2, SNX13, MED13, RP11-384L8.2, ROS1, ATP13A4, ARID1B, DST, CFLAR, NPIPB4, NRSN1, WDR7, PLEKHH2,
RNF213, MTRNR2L11, XRN1, XIAP, PHIP, MKRN5P, SENP6, ZNF451, RAPGEF5, CPEB4, PHF3, NDUFB4P6, AKAP13, TNRC6B, ATRX, VPS13A, USF3, UBR2, ATM, SCAF11, DOCK4, CH17-472G23.4, RP1-224A6.8, USP47, BMP2KL,
RP11-274B21.1, ANK3, ATAD2B, NSD1, WNK1, NPHP3, PREX2, ATXN1, NOTCH2NLA, DIAPH2, AC159540.14, TTN, GCC2, PIKFYVE, MED13L, AC104058.1, PCNX1, ZNF292, RP11-611O2.6, ALMS1, FMN1, ANKRD36, MTR, GOLGA4, AC002429.4,
ZNF460, MTND4LP9, TOR1AIP2, COBLL1, ATOSA, RUFY3, LYST, KANSL1, HMBOX1, PRSS48, LRRTM2, ZNF33B, ITPR1, FBXL20, TNRC6A, CRYBG3, RAPH1, CTC-250P20.1, SETBP1, BIRC6, PLCG2, EVI5, RP11-373N22.4, LCOR, DYRK1A,
ZFYVE16, LRRK2, IL6ST, IGIP, BDP1, CDKL2, KRIT1, HECTD4, VPS13B, NF1, FRYL, TRANK1, ARFGEF1, NBPF12, ZNF678, KAT6A, INO80D, AHR, CTD-2024I7.1, PCM1, MKLN1, JMJD1C, ANKRD36C, EEA1, GANC,
TACC1, FNIP2, LONP2, ATP8A1, SHROOM4, DMTF1, CCDC102B, DOCK9, FBXL4, MDN1, CCDC186, NIPBL, RPL12P20, ANKAR, TET2, WDR74, GGCX, PTPRG, ARHGEF38, MDM4, SREK1, SON, BRD10, ZNF407, ZNF621,
MAP3K2, GDAP2, ANKHD1, APC, RP11-829H16.5, ZNF254, PHKBP2, OR52B6, ZNF354B, YBX1P7, HYCC2, UBR1, PIGR, RNF180, MPV17L, PRRC2C, SLC5A3, PGGT1B, FGD6, MBD5, FNIP1, SNX29, TULP4, PLEKHM1P1, MYO6,
AFDN, USP24, SLMAP, BTBD18, UNC13B, RP11-351O1.3, TUT4, EXPH5, SMG1P3, BTBD7, KDM7A, MTRNR2L1, SPAG9, INSR, CIITA, HIVEP1, CDK13, PTPN13, RP11-731D1.1, DICER1, SLC30A4, ARID4B, PHACTR2, RBMS3, RNF169,
LRIG2, NBPF10, NFIA, TANC2, ZNF264, RPL7P14, KCNQ3, CTD-2540L5.9, PARD3B, FGD4, KMT2A, SMAD4, TANC1, NFAT5, TAOK1, CDKL5, SNX30, CYP7B1, RP11-160A9.3, ITGA1, POLK, CLASP2, ANKRD26, ABCA5, LRRC37B
